commissural neuron axon guidance
Xenopus tropicalis, Gene Ontology annotations

The process in which the migration of an axon growth cone of a commissural neuron is directed to its target in the brain in response to a combination of attractive and repulsive cues.

Identifier: GO:0071679
Synonyms: commissural neuron axon pathfinding
Parent terms: is a axon guidance
Aspect: biological process
Evidence codes: IBA biological aspect of ancestor

Genes annotated directly (1):
- smo (smoothened, frizzled class receptor): involved in, IBA
